Organism: Xenopus laevis
Source: Gene Ontology annotations
Aspect: molecular function
Evidence codes: IEA electronic annotation; ISS sequence or structural similarity

Genes annotated directly (1):
- loxl2.L (lysyl oxidase like 2 L homeolog): enables, IEA; ISS

Genes annotated directly: enables, IEA (26):
aoc1.S, aoc3.L, aoc3.S, atp7a.L, atp7b.L, ccs.L, cox11.L, cox17.L, cox17.S, dbh.S, f5.L, hephl1.L, lox.L, lox.S, loxl1.L, loxl1.S, loxl2.S, loxl3.S, loxl4.L, moxd1.S, pam.L, pam.S, sco2.S, sod1.L, sod1.S,
sod3.S

GO term: copper ion binding
Binding to a copper (Cu) ion.
Identifier: GO:0005507
Synonyms: copper binding
Parent terms: is a transition metal ion binding
